Phenotype: syndromic hearing loss
Species: Rattus norvegicus
Database: Rat Genome Database, Mammalian Phenotype annotations
Description: a form of progressive hearing loss that is usually associated with malformations of the external ear and other inherited signs and symptoms
Identifier: MP:0004750
Parent terms: is a syndromic hearing impairment

Genes whose perturbation gives this phenotype (1):
- Ednrb (endothelin receptor type B): PMID:21915282
